# TEK

Organism: Homo sapiens
Source: Harmonizome dataset Pathway Commons Protein-Protein Interactions
Set type: interacting protein
Association: protein-protein associations from low-throughput or high-throughput protein-protein interaction data
Measurement: association by data aggregation

TEK tyrosine kinase, endothelial. This gene encodes a receptor that belongs to the protein tyrosine kinase Tie2 family. The encoded protein possesses a unique extracellular region that contains two immunoglobulin-like domains, three epidermal growth factor (EGF)-like domains and three fibronectin type III repeats. The ligand angiopoietin-1 binds to this receptor and mediates a signaling pathway that functions in embryonic vascular development. Mutations in this gene are associated with inherited venous malformations of the skin and mucous membranes. Alternative splicing results in multiple transcript variants. Additional alternatively spliced transcript variants of this gene have been described, but their full-length nature is not known. [provided by RefSeq, Feb 2014] (NCBI Entrez Gene Database, 7010)

Genes (60):
- TNIP2 (TNFAIP3 interacting protein 2)
- PIK3C2B (phosphatidylinositol-4-phosphate 3-kinase catalytic subunit type 2 beta)
- ANGPTL1 (angiopoietin like 1)
- FN1 (fibronectin 1)
- CBL (Cbl proto-oncogene)
- FES (FES proto-oncogene, tyrosine kinase)
- UBC (ubiquitin C)
- PTPRO (protein tyrosine phosphatase receptor type O)
- NCK1 (NCK adaptor protein 1)
- PIK3CB (phosphatidylinositol-4,5-bisphosphate 3-kinase catalytic subunit beta)
- DHPS (deoxyhypusine synthase)
- PIK3C3 (phosphatidylinositol 3-kinase catalytic subunit type 3)
- HRAS (HRas proto-oncogene, GTPase)
- PIK3CA (phosphatidylinositol-4,5-bisphosphate 3-kinase catalytic subunit alpha)
- PIK3R1 (phosphoinositide-3-kinase regulatory subunit 1)
- RPS6KA2 (ribosomal protein S6 kinase A2)
- PTPRJ (protein tyrosine phosphatase receptor type J)
- STAT5B (signal transducer and activator of transcription 5B)
- PTPN12 (protein tyrosine phosphatase non-receptor type 12)
- BMX (BMX non-receptor tyrosine kinase)
- SHC1 (SHC adaptor protein 1)
- KRAS (KRas proto-oncogene, GTPase)
- NFKB1 (nuclear factor kappa B subunit 1)
- STAT5A (signal transducer and activator of transcription 5A)
- PTPRK (protein tyrosine phosphatase receptor type K)
- TIE1 (tyrosine kinase with immunoglobulin like and EGF like domains 1)
- PTPRB (protein tyrosine phosphatase receptor type B)
- DOK2 (docking protein 2)
- RELA (RELA proto-oncogene, NF-kB subunit)
- PTPRC (protein tyrosine phosphatase receptor type C)
- NRAS (NRAS proto-oncogene, GTPase)
- MAPK3 (mitogen-activated protein kinase 3)
- PIK3CG (phosphatidylinositol-4,5-bisphosphate 3-kinase catalytic subunit gamma)
- PLG (plasminogen)
- GRB7 (growth factor receptor bound protein 7)
- IKBKG (inhibitor of nuclear factor kappa B kinase regulatory subunit gamma)
- ANGPT4 (angiopoietin 4)
- GRB2 (growth factor receptor bound protein 2)
- RASA1 (RAS p21 protein activator 1)
- PKM (pyruvate kinase M1/2)
- MAPK14 (mitogen-activated protein kinase 14)
- DOK4 (docking protein 4)
- FYN (FYN proto-oncogene, Src family tyrosine kinase)
- PIK3R3 (phosphoinositide-3-kinase regulatory subunit 3)
- CRK (CRK proto-oncogene, adaptor protein)
- GRB14 (growth factor receptor bound protein 14)
- ANGPT2 (angiopoietin 2)
- MMP2 (matrix metallopeptidase 2)
- PLD2 (phospholipase D2)
- SOCS1 (suppressor of cytokine signaling 1)
- PHF3 (PHD finger protein 3)
- PTPRG (protein tyrosine phosphatase receptor type G)
- ANGPT1 (angiopoietin 1)
- MAPK8 (mitogen-activated protein kinase 8)
- PIK3C2A (phosphatidylinositol-4-phosphate 3-kinase catalytic subunit type 2 alpha)
- MAPK1 (mitogen-activated protein kinase 1)
- PTPN11 (protein tyrosine phosphatase non-receptor type 11)
- PIK3CD (phosphatidylinositol-4,5-bisphosphate 3-kinase catalytic subunit delta)
- APP (amyloid beta precursor protein)
- PIK3R2 (phosphoinositide-3-kinase regulatory subunit 2)

Link: http://www.ncbi.nlm.nih.gov/gene/7010
